# glucocorticoid-induced osteoporosis

Organism: Caenorhabditis elegans
Source: Alliance of Genome Resources disease annotations
Evidence codes: IEA electronic annotation

An osteoporosis caused by chronic glucocorticoid use. Glucocorticoids impair the replication, differentiation and function of osteoblasts and induce the apoptosis of mature osteoblasts and osteocytes; the also favor osteoclastogenesis leading to an increase in bone resorption.

Associated genes (1):
- rnt-1 (Runt-related transcription factor rnt-1): marker via orthology, IEA based on Runx2 (Rno)

Identifier: DOID:0060343
Parent terms: is a osteoporosis
